Phenotype: decreased left ventricle developed pressure
Species: Rattus norvegicus
Database: Rat Genome Database, Mammalian Phenotype annotations
Description: decrease in the difference between left ventricular systolic and diastolic pressures
Identifier: MP:0003824
Synonyms: decreased left ventricular developed pressure; decreased LVDP; reduced left ventricular developed pressure; reduced LVDP
Parent terms: is a abnormal heart left ventricle pressure

Genes whose perturbation gives this phenotype (1):
- Ttn (titin): PMID:27869827
